Organism: Homo sapiens
Source: ChEA3 tissue library, innate immunity
Content: genes co-expressed with the factor in samples of this tissue

Co-expressed genes (300):
PCDHGA6, ZNF66, SLC35D4, SLC38A3, CYP8B1, LDB3, CFAP68, SLC6A4, PPP5D1P, ABCB9, GLB1L3, ZNF585B, CEP43, SLC22A20P, PRSS27, RAD51C, STPG1, TCTN1, NUBPL, SLC47A2, USHBP1, PNLIPRP1, SLC18A1, ANKRD36B, RP11-111M22.2,
SLC15A1, ZNF70, ORC2, C4orf36, RP11-307A17.2, MGP, RP1-217P22.2, MANSC1, TBR1, SCLY, FLRT2, EFCAB12, DUSP19, PROSER3, CFAP74, EFCAB6, EFCAB11, SLC9A4, MMS22L, CCDC122, GUSBP3, FUT2, ZNF544, RAD51D, FADS6,
NCMAP, ZSCAN30, CIMIP5, VDAC1P8, COG8, RP11-286N22.8, DMRTA1, MYCBPAP, AC015922.5, MINAR2, RP11-424E7.5, POTEC, CFAP92, ZNF26, SPATA31A7, NOS1, MCF2L2, PMP2, GYG2P1, KCNV1, RP5-837O21.8, ERCC4, RAD52, STPG2, GTF2IP7,
SIGLEC8, ZNF493, ELAPOR1, CREG2, FAM47E, CDC27P1, AQP7, RPL34P29, ZNF490, MYH14, ZSCAN22, SULT2B1, HSD17B13, GRAMD4P3, CCT6B, TMEM116, TAF9P1, TAF9P2, TRIM41, ZNF114, GSTO2, AL356289.1, RPS28P1, MTND4LP26, SH3RF2,
TFAP4, RP11-22K10.1, RP3-380C13.2, RP3-449O17.1, CDH18, MGAT4C, MYLK3, CTC-543D15.1, RP11-358L22.2, RP11-101E5.2, TERF1, DEPDC4, RP11-473E1.1, RP5-1198O20.5, AKR1B15, POLN, FMO3, RP11-726G23.8, TPH1, DNAJC22, UBE2Q2P4Y, UBE2Q2P5Y, CHST6, ZNF280B, SLC6A20,
PCSK7, IGLC1, MOGAT3, PIPSL, HYKK, CYP3A5, ZNF431, RP11-344L13.1, PGM5P2, NEURL1, RP11-203I2.2, TRUB2, USP9YP31, ZNF675, RP11-341G2.3, PPP1R13L, C10orf67, AC156455.2, G6PC2, KIR3DX1, H4C15, SYT12, ZNF19, PGBD4, Z97634.3,
TNR, KRT42P, TDP1, GSDMB, IGSF9, ZNF570, ATP10B, AC010655.1, RP11-169L17.3, ASPA, EFCAB5, AC002429.5, GOLGA2P5, FAM228B, SNTG2, RP5-945F2.1, FBXL18, MRPS16P3, PRSS51, CDKL5, CTD-2026D20.3, ZNF382, MRPS23, GJD2, SPIRE2,
ZNF527, EXPH5, RP11-368E13.1, CFAP69, LRRC74B, SNX29P2, RAD54L2, PPIAL4G, FAM120C, DLX6, GALNT9, LYPD4, IQANK1, RASEF, CHRM5, RP11-27G13.5, FBXO24, TMPRSS4, RP11-566K19.12, CTB-47B8.4, C5orf63, LRRC2, FBXO15, ADAMTSL3, ANKS4B,
OR4G1P, CCDC150, IQCF1, REXO1L1P, ASB3, RP11-515E23.1, CDY1B, APOBEC3D, ZNF724, PDE6A, ZNF157, CFAP107, GTPBP10, KIF6, ANKRD30B, AC010141.1, RAB9AP2, RP4-569D19.5, PIWIL3, OR4R3P, ZBTB8B, GSG1, ZNF774, GTF2IP13, ZNF225,
FAM153B, YAF2, RPL23AP86, RNF222, MORN3, PRSS55, RP11-536C10.3, ZNF426, HHLA2, WNT9B, EPPIN, EPHA1, CDIN1, AC018696.1, PRUNE1, AC005086.1, ABCC9, DBT, HIF3A, FGF13, KLHL11, ABCA4, CTSLP2, PSAPL1, RP11-500K19.2,
KLRD1, CCL16, TRIM73, MS4A10, AC073551.1, KIAA1328, PTGR3, NPFFR1, OR7C2, HTN1, BEND3P1, SUZ12P1, SAG, ERVW-1, RBFOX3, SENP5, GPR75, AC005281.1, PRR19, CYP46A4P, XXBAC-BCX105G6.12, OTUD7B, PXMP4, HSD17B2, IGLL5,
KRTAP13-2, ACKR2, KIAA2012, TSPAN10, USP8, DEFA11P, RPS29P2, PCDHGC5, SRD5A1, UGT2A2, ANKZF1, HERC2P8, CLDN4, PIGL, ZNF665, TARS2, RP11-323C15.1, ACSBG1, RP11-953B20.2, DNAH2, VWDE, ZNF280D, SPC25, AC004004.2, CU104787.1

Transcription factor: ZNF425 (zinc finger protein 425)
